Organism: Homo sapiens
Source: DGIdb

Targets (5):
- ACKR3 (atypical chemokine receptor 3): agonist; GuideToPharmacology
- CCR2 (C-C motif chemokine receptor 2): DTC
- CXCR4 (C-X-C motif chemokine receptor 4): agonist, inhibitor; ChEMBL, DTC, GuideToPharmacology, NCI, TEND, TTD, TdgClinicalTrial
- KMT2A (lysine methyltransferase 2A): DTC
- MEN1 (menin 1): DTC

Compound: PLERIXAFOR
